# PMC3222852__F1

Organism: Homo sapiens
Source: Harmonizome dataset PFOCR Pathway Figure Associations 2023
Set type: pathway

GSK3 plays pivotal roles in the establishment and maintenance of neuronal polarization (Pathway Figure Optical Character Recognition, )

Genes (7):
- APC (APC regulator of Wnt signaling pathway)
- KIF13B (kinesin family member 13B)
- MTOR (mechanistic target of rapamycin kinase)
- PTEN (phosphatase and tensin homolog)
- RHEB (Ras homolog, mTORC1 binding)
- TSC1 (TSC complex subunit 1)
- TSC2 (TSC complex subunit 2)

Study: PMC3222852
Link: https://pfocr.wikipathways.org/figures/PMC3222852__F1.html
